Organism: Homo sapiens
Source: Enrichr library Rummagene transcription factors
Set type: gene sets mined from supplementary tables of open-access papers
Resource: https://rummagene.com/

Genes (224):
TRMT10A, TBC1D32, SAT1, IFRD1, CYP51A1, TAX1BP1, METAP2, EML5, BCOR, G0S2, RPL38, KIAA1143, HES1, CTH, THOC7, RPL37A, MTCP1, COMMD3-BMI1, UBE2Q2, MALSU1, LYPLA1, ALG10B, PTPN13, HMMR, IFT80,
ARID2, ZNF367, TRIM59, CCAR1, SLC12A2, TIPARP, BCAT1, DENR, HOXD10, OTUD1, XPNPEP1, NAP1L1, HEY1, ZZZ3, APOLD1, CDKN2C, NR3C1, MEIS2, PTEN, CFAP97, FYN, ARL6IP6, CUL2, PLAGL1, RAPH1,
CHD2, CPNE8, BCL11A, SPIN4, ZBTB26, SNURF, MTHFD2, HNRNPU, SNRPN, RHOBTB1, FMR1, KLF10, HOXA5, FOXC1, JMJD1C, CCNB1, G2E3, COMMD3, NT5DC1, TMEM59, LACTB2, ABCB1, DLX2, HES5, RYBP,
EIF5B, DNAAF5, NFKBIA, PMAIP1, FAM107B, PRKD3, LSM5, UBR1, SLC7A11, DOCK4, GXYLT1, ATP5PF, DLX1, PYROXD1, ZC3H14, RECQL, SLC38A2, CDKN1B, CALCA, PRSS23, GRB10, SETD2, SNAI2, NHSL1, SRSF7,
USP34, SMARCA2, WNT5A, KCTD18, OGT, ACSL3, RDX, HP1BP3, KIF21A, AGL, LAMA4, HOXA9, FZD8, QKI, SLC16A6, EEA1, GAS1, ADAMTS3, SEPHS1, AGPS, NANOS1, HSPA13, USP7, TBX3, TSEN15,
INHBC, SSB, RSL24D1, NDUFA5, KIF1B, TSPAN12, AP1S2, ALCAM, CEBPG, BMP2, TCTN2, CPEB2, AIG1, E2F8, ZNF518A, REV3L, ZDHHC2, RPL37AP8, SCD, CARNMT1, CDC23, RBM26, NFIB, IFNAR1, TBC1D9,
UFL1, PAX6, PLEKHA5, VPS13A, LCORL, RAN, NR1D2, ERP44, SKIDA1, ALMS1, COMMD8, H2AZ2, KLF12, SYDE2, COCH, ASNS, MTHFD1L, SELENOP, PSD3, SMCHD1, KAT2B, TPR, BMI1, CARS1, SP3,
PTMA, ERBIN, RADX, ANGEL2, CLIC4, ZNF569, ZNF711, ITCH, CAV1, RANBP2, SYPL1, ATP2B1, SLC8A1, CCPG1, PHF20, IRF2BP2, HOXD4, BLTP3A, SLC38A1, CENPF, JUN, ELF2, TIGD2, NADK2, ATG12,
ITGAV, RBM41, ZNF703, ODC1, ALDH1L2, PRNP, GGNBP2, CRIM1, FANCI, SPAG9, PM20D2, ZNF521, TMEM181, KCTD12, JRKL, CEP128, STC2, ALG10, ID2, TSHZ1, SLC16A14, PSPH, TBL1XR1, CYP1B1

Gene set: PMC3355086-pgen.1002728.s003.xlsx-Tabelle1-HEY1 Downregulated HEY1
Study: PMC3355086
